# regulation of action potential (GO:0098900)

Organism: Homo sapiens
Source: miEAA, GO Annotations indirect mature

microRNAs (91):
- hsa-let-7a-2-3p
- hsa-let-7g-3p
- hsa-let-7i-3p
- hsa-miR-106a-5p
- hsa-miR-106b-5p
- hsa-miR-1250-3p
- hsa-miR-1277-5p
- hsa-miR-129-1-3p
- hsa-miR-129-2-3p
- hsa-miR-1305
- hsa-miR-130a-3p
- hsa-miR-130b-3p
- hsa-miR-147a
- hsa-miR-153-5p
- hsa-miR-155-5p
- hsa-miR-17-5p
- hsa-miR-190a-3p
- hsa-miR-20a-5p
- hsa-miR-20b-5p
- hsa-miR-210-3p
- hsa-miR-26b-5p
- hsa-miR-301a-3p
- hsa-miR-301b-3p
- hsa-miR-302c-3p
- hsa-miR-3116
- hsa-miR-3117-5p
- hsa-miR-3145-5p
- hsa-miR-3153
- hsa-miR-3187-3p
- hsa-miR-3190-5p
- hsa-miR-329-3p
- hsa-miR-335-5p
- hsa-miR-3609
- hsa-miR-3613-3p
- hsa-miR-362-3p
- hsa-miR-3666
- hsa-miR-3941
- hsa-miR-4295
- hsa-miR-4438
- hsa-miR-4473
- hsa-miR-448
- hsa-miR-4495
- hsa-miR-4529-5p
- hsa-miR-454-3p
- hsa-miR-455-5p
- hsa-miR-4639-5p
- hsa-miR-4668-5p
- hsa-miR-4696
- hsa-miR-4796-3p
- hsa-miR-5011-5p
- hsa-miR-512-3p
- hsa-miR-514a-3p
- hsa-miR-514b-3p
- hsa-miR-519a-3p
- hsa-miR-519b-3p
- hsa-miR-519c-3p
- hsa-miR-519d-3p
- hsa-miR-520f-3p
- hsa-miR-526b-3p
- hsa-miR-548aa
- hsa-miR-548ah-5p
- hsa-miR-548ap-3p
- hsa-miR-548c-3p
- hsa-miR-548t-3p
- hsa-miR-552-5p
- hsa-miR-5580-3p
- hsa-miR-5589-3p
- hsa-miR-5695
- hsa-miR-570-3p
- hsa-miR-574-5p
- hsa-miR-582-5p
- hsa-miR-603
- hsa-miR-6505-5p
- hsa-miR-6516-3p
- hsa-miR-661
- hsa-miR-6733-5p
- hsa-miR-6739-5p
- hsa-miR-6776-3p
- hsa-miR-6807-5p
- hsa-miR-6818-5p
- hsa-miR-6832-3p
- hsa-miR-6867-5p
- hsa-miR-6871-5p
- hsa-miR-6872-3p
- hsa-miR-7-1-3p
- hsa-miR-7-2-3p
- hsa-miR-7151-3p
- hsa-miR-7850-5p
- hsa-miR-8064
- hsa-miR-8485
- hsa-miR-93-5p
